GOBP_PIGMENT_CELL_DIFFERENTIATION
Homo sapiens, MSigDB 2026.2.Hs, GO biological process

pigment cell differentiation

Exact source: GO:0050931

Members (26):
- ADAMTS20 (ADAM metallopeptidase with thrombospondin type 1 motif 20)
- ADAMTS9 (ADAM metallopeptidase with thrombospondin type 1 motif 9)
- ANKRD27 (ankyrin repeat domain 27)
- AP1G1 (adaptor related protein complex 1 subunit gamma 1)
- AP1M1 (adaptor related protein complex 1 subunit mu 1)
- AP3D1 (adaptor related protein complex 3 subunit delta 1)
- BLOC1S3 (biogenesis of lysosomal organelles complex 1 subunit 3)
- BLOC1S5 (biogenesis of lysosomal organelles complex 1 subunit 5)
- BLOC1S6 (biogenesis of lysosomal organelles complex 1 subunit 6)
- CD63 (CD63 molecule)
- CITED1 (Cbp/p300 interacting transactivator with ED-rich tail 1)
- EDNRB (endothelin receptor type B)
- ENPP1 (ectonucleotide pyrophosphatase/phosphodiesterase 1)
- KIT (KIT proto-oncogene, receptor tyrosine kinase)
- LRMDA (leucine rich melanocyte differentiation associated)
- MEF2C (myocyte enhancer factor 2C)
- MITF (melanocyte inducing transcription factor)
- MREG (melanoregulin)
- OCA2 (OCA2 melanosomal transmembrane protein)
- OR51E2 (olfactory receptor family 51 subfamily E member 2)
- RAB32 (RAB32, member RAS oncogene family)
- RAB38 (RAB38, member RAS oncogene family)
- SYT14P1 (synaptotagmin 14 pseudogene 1)
- TYRP1 (tyrosinase related protein 1)
- USP13 (ubiquitin specific peptidase 13)
- ZEB2 (zinc finger E-box binding homeobox 2)
